Organism: Homo sapiens
Source: miEAA, miRPathDB GO Biological process mature

microRNAs (2):
hsa-miR-125a-5p, hsa-miR-503-3p

microRNA set: activation of Janus kinase activity
